GO term: regulation of protein complex stability
Species: Mus musculus
Database: Gene Ontology annotations
Description: Any process that affects the structure and integrity of a protein complex by altering the likelihood of its assembly or disassembly.
Identifier: GO:0061635
Parent terms: is a regulation of biological quality
Aspect: biological process
Evidence codes: IEA electronic annotation; IMP mutant phenotype; ISO sequence orthology; ISS sequence or structural similarity

Genes annotated directly (8):
- Cmtm4 (CKLF-like MARVEL transmembrane domain containing 4): acts upstream of or within, IMP PMID:36271145
- Elp6 (elongator acetyltransferase complex subunit 6): acts upstream of or within, IMP PMID:35698786
- Hspa8 (heat shock protein family A (Hsp70) member 8): involved in, ISS; ISO; IEA
- Luzp1 (leucine zipper protein 1): involved in, IMP PMID:34197713
- Scoc (short coiled-coil protein): involved in, ISS
- Tbx3 (T-box 3): involved in, IMP PMID:27046536
- Trex1 (three prime repair exonuclease 1): acts upstream of or within, IMP PMID:26320659
- Washc4 (WASH complex subunit 4): acts upstream of or within, IMP PMID:33749590

Genes annotated directly: involved in, ISO (5):
Pcm1 Igtp Irgm2 Irgm1 Ecsit

Genes annotated directly: involved in, IEA; ISO (7):
- Ncln (nicalin)
- Atg14 (autophagy related 14)
- Trappc11 (trafficking protein particle complex 11)
- Snf8 (SNF8, ESCRT-II complex subunit, homolog (S. cerevisiae))
- Sqstm1 (sequestosome 1)
- Tapbp (TAP binding protein)
- Cstpp1 (centriolar satellite-associated tubulin polyglutamylase complex regulator 1)
